# hypomyelinating leukodystrophy 15

Organism: Homo sapiens
Source: Rat Genome Database disease ontology annotations
Evidence codes: IAGP association of genotype and phenotype

A hypomyelinating leukodystrophy characterized by onset of motor and cognitive impairment of variable severity in the first or second decade of life that has material basis in homozygous or compound heterozygous mutation in the EPRS1 gene on chromosome 1q41.

Genes annotated directly (1):
- EPRS1 (glutamyl-prolyl-tRNA synthetase 1): IAGP from ClinVar; IAGP from OMIM; IAGP from ClinVar PMID:17576681; 2 more

Identifier: DOID:0070398
Synonyms: EPRS1-RELATED CONDITION; HLD15
Parent terms: is a autosomal recessive disease; is a hypomyelinating leukodystrophy
